Gene set: GOBP_COMMISSURAL_NEURON_AXON_GUIDANCE
Species: Homo sapiens
Database: MSigDB 2026.2.Hs, GO biological process
Description: commissural neuron axon guidance
Exact source: GO:0071679

Members (12):
SMO, RYK, PTCH1, EPHB2, ROBO3, NCAM1, VEGFA, GDNF, ADAM17, NFIB, NRP1, NELL2
